phosphate:acyl-[acyl carrier protein] acyltransferase activity
Pseudomonas aeruginosa PAO1, Gene Ontology annotations

Catalysis of the reaction: a fatty acyl-[acyl-carrier protein] + orthophosphate = acyl phosphate + [acyl-carrier protein].

Identifier: GO:0043811
Parent terms: is a acyltransferase activity, transferring groups other than amino-acyl groups
Aspect: molecular function
Evidence codes: IEA electronic annotation

Genes annotated directly (1):
- plsX (phosphate acyltransferase): enables, IEA
